intraventricular block
Mus musculus (genes given as human orthologs), Harmonizome dataset MPO Gene-Phenotype Associations

absent or delayed conduction within the ventricular conducting system or in the ventricular myocardium (Mammalian Phenotype Ontology, MP_0010560)

Link: http://www.informatics.jax.org/searches/Phat.cgi?id=MP:0010560
Set type: phenotype
Association: gene-phenotype associations from phenotyping studies of knockout mice
Measurement: association by various assays depending on phenotype

Genes (20):
NKX2-5, VCL, GJA1, KCNQ1, HOPX, SYNE1, PITX2, SCN5A, VEGFA, GJA5, TBX5, MYLK3, DMD, IDUA, IRX3, ESRRG, THRA, TBX3, LMNA, SCN1A
